Organism: Xenopus tropicalis
Source: Alliance of Genome Resources disease annotations
Evidence codes: IEA electronic annotation

Associated genes (1):
- nkx6-2 (NK6 homeobox 2): implicated via orthology, IEA based on NKX6-2 (Hsa)

Disease: spastic ataxia 8
A spastic ataxia that is characterized by onset of primarily motor dysfunction within the first year of life and that has material basis in homozygous mutation in the NKX6-2 gene on chromosome 8q21.
Identifier: DOID:0080252
Synonyms: NKX6-2-RELATED CONDITION; NKX6-2-RELATED DISORDERS; spastic ataxia 8, autosomal recessive, with hypomyelinating leukodystrophy; SPAX8
Parent terms: is a autosomal recessive disease; is a spastic ataxia; is a leukodystrophy
